# transport vesicle

Organism: Xenopus tropicalis
Source: Gene Ontology annotations
Aspect: cellular component
Evidence codes: IBA biological aspect of ancestor; IEA electronic annotation

Any of the vesicles of the constitutive secretory pathway, which carry cargo from the endoplasmic reticulum to the Golgi, between Golgi cisternae, from the Golgi to the ER (retrograde transport) or to destinations within or outside the cell.

Genes annotated directly (1):
- nrsn1 (neurensin 1): located in, IEA | is active in, IBA

Genes annotated directly: located in, IEA (6):
- bloc1s5 (biogenesis of lysosomal organelles complex 1 subunit 5)
- chga (chromogranin A)
- nts (neurotensin)
- pcsk1 (proprotein convertase subtilisin/kexin type 1)
- scg3 (secretogranin III)
- wfs1 (Wolfram syndrome 1 (wolframin))

Genes annotated directly: is active in, IBA (4):
ankrd27 cnst rab11a tmem187

Further genes annotated to more specific terms (186):
tmed7 mctp1 pam sec31a rab40c sec24a cpe syt7 ap1m2 ap1s3 aftph itpr1 stx1a atp6v1g1 rab13 stx12 slc17a8 ap1g2 LOC100491292 pick1 ppip5k1 syt3 syt1 bdnf synrg
scamp5 trim9 ap2b1 septin5.2 rph3al rabac1 atp6v0a1 atp6v0c ece2 sar1a uso1 tmem163 cops5 syt15 gopc rph3a slc30a3 syngr4 ptprn2 LOC100496796 sytl4 srebf1 vti1b spred2 doc2a
ngf slc17a5 scap itpr2 unc13c slc18a1.7 syn3 septin8 spg21 synpr unc13d syngr3 gosr2 ap2m1 syt12 sypl1 ap1m1 syt17 clcn3 sec24b syp dnm1l pef1 LOC101732756 cpn1
slc18a1.3 sec22b syt13 atp6v1g3 atp6ap2 syndig1 syt6 sv2c rab3d septin4 slc9b2 syt9 slc18a1 rab27a cltc cltb slc32a1 clcn5 rab3b ap1b1 slc18a1.4 tmem30a picalml vamp7 rab40b
cdk16 svop rab3c lamp5 snapin kif1b rab12 ntf4 clcn4 slc17a7 LOC100497338 unc13b itpr3 sec23b kif1a rab37 vti1a sar1b sec16b ap1g1 rassf10 sec13 sec24c ap1s1 rab11fip5
pdcd6 unc13a sypl2 sytl2 sytl5 bin1 snca slc18a3 slc17a6 slc18a2 rogdi amph syt11 picalm clta septin5 syt10 sec24d slc30a8 ptprd slc18a1.8 rab8a cltcl1 slc30a5 cops4
tmem230 rab23 ptprn mctp2 syn1 dtnbp1 sec23a sorl1 phaf1 syt4 borcs5 syt2 sec31b sntb2 sytl1 vma21 syn2 sema4c atp6v1b2 slc6a17 sv2a atp6v1g2 sv2b syt8 ston1
ap1s2 snap91 tsnare1 slc18a1.5 srebf2 otof rab27b LOC100486361 rab8b stx7 syt5

Identifier: GO:0030133
Synonyms: constitutive secretory pathway transport vesicle
Parent terms: is a cytoplasmic vesicle; part of endomembrane system
Child terms with annotated genes: trans-Golgi network transport vesicle (27); transport vesicle membrane (134); exocytic vesicle (124)
